udp-n-acetylglucosamine metabolic process
Homo sapiens, Harmonizome dataset GO Biological Process Annotations 2015

The chemical reactions and pathways involving UDP-N-acetylglucosamine, a substance composed of N-acetylglucosamine, a common structural unit of oligosaccharides, in glycosidic linkage with uridine diphosphate. (Gene Ontology, GO_0006047)

Link: http://amigo.geneontology.org/amigo/term/GO:0006047
Set type: biological process

Genes (10):
- B4GALNT2 (beta-1,4-N-acetyl-galactosaminyltransferase 2 (SID blood group))
- DPAGT1 (dolichyl-phosphate N-acetylglucosaminephosphotransferase 1)
- GFPT1 (glutamine--fructose-6-phosphate transaminase 1)
- GFPT2 (glutamine--fructose-6-phosphate transaminase 2)
- GNE (glucosamine (UDP-N-acetyl)-2-epimerase/N-acetylmannosamine kinase)
- GNPNAT1 (glucosamine-phosphate N-acetyltransferase 1)
- MGAT1 (alpha-1,3-mannosyl-glycoprotein 2-beta-N-acetylglucosaminyltransferase)
- PGM3 (phosphoglucomutase 3)
- SLC35A3 (solute carrier family 35 member A3)
- UAP1 (UDP-N-acetylglucosamine pyrophosphorylase 1)
